Organism: Mus musculus
Source: miEAA, miRTarBase mature

microRNAs (3):
- mmu-miR-449a-3p
- mmu-miR-24-3p
- mmu-miR-34b-3p

microRNA set: Ldha
